# tolerance induction in gut-associated lymphoid tissue

Organism: Bos taurus
Source: Gene Ontology annotations
Aspect: biological process
Evidence codes: IEA electronic annotation

Tolerance induction taking place in the gut-associated lymphoid tissue (GALT).

Genes annotated directly (1):
- ZBTB46 (zinc finger and BTB domain containing 46): involved in, IEA

Identifier: GO:0002394
Synonyms: tolerance induction in GALT
Parent terms: is a immune response in gut-associated lymphoid tissue; is a tolerance induction in mucosal-associated lymphoid tissue
